# prb1

Organism: Homo sapiens
Source: Harmonizome dataset GeneRIF Biological Term Annotations
Set type: biological term
Association: gene-biological term associations from literature-supported statements describing functions of genes
Measurement: association by literature curation

proline-rich protein BstNI subfamily 1. This gene encodes a precursor for proline-rich salivary proteins. This and five other genes that encode salivary proline-rich proteins (PRPs)form a PRP gene cluster in the chromosomal 12p13 region. Precursor salivary PRPs are cleaved multiple times to produce a diversity of secreted peptides. Alleles of this gene exhibit tandem repeat length variation in the coding region as well as polymorphic cleavage sites and polymorphic stop codons. Alternative splicing results in multiple transcript variants encoding distinct isoforms. [provided by RefSeq, Jul 2008] (NCBI Entrez Gene Database, 5542)

Genes (2):
PCNA, RB1
